Organism: Homo sapiens
Source: GTRD 20.06
Method: at least one ChIP-seq meta-cluster of the factor in the promoter, -1000 to +100 bp from the transcription start site

Bound genes (2407):
AAMDC, ABCB10, ABCC10, ABCC5, ABCD3, ABCF1, ABHD3, ABHD8, ABI1, ABL1, ABR, AC002310.2, AC004803.1, AC004895.1, AC005332.4, AC005342.1, AC005759.1, AC005786.2, AC006058.3, AC006449.6, AC006483.2, AC007881.3, AC008403.3, AC008735.2, AC009163.7,
AC009961.1, AC010198.1, AC010336.1, AC010761.2, AC011445.2, AC015813.4, AC017083.1, AC017100.1, AC018926.2, AC022098.2, AC022146.2, AC022784.3, AC026740.1, AC026803.2, AC027031.2, AC027644.3, AC034102.3, AC068473.5, AC073050.1, AC073389.1, AC073896.4, AC079447.1, AC084018.2, AC084809.1, AC087521.3,
AC091271.1, AC093668.2, AC097358.2, AC103724.3, AC103952.1, AC104564.3, AC104564.4, AC104695.4, AC108142.1, AC110769.2, AC114488.3, AC116021.1, AC116025.2, AC116351.2, AC145285.6, AC147067.1, AC239799.1, ACAA2, ACADVL, ACAP3, ACD, ACOX1, ACTB, ACTR3, ACVR1B,
ACYP1, ADA, ADAM10, ADAM9, ADAMTSL5, ADCY6, ADCY6-DT, ADD3, ADD3-AS1, ADGRB1, ADNP, ADNP2, ADORA1, ADPGK, ADPGK-AS1, ADRA2A, ADSS1, AF129408.1, AFF4, AFF4-DT, AGBL5, AGBL5-AS1, AGFG2, AGO1, AGPAT1,
AGPAT3, AHCY, AHCYL1, AHDC1, AHRR, AIG1, AJUBA, AK2, AK9, AKAP19, AKT3, AL022313.2, AL023803.3, AL023806.1, AL033528.2, AL109614.1, AL121578.3, AL137009.1, AL138762.1, AL139035.1, AL139099.4, AL157813.1, AL353708.3, AL353801.3, AL354811.1,
AL354919.2, AL357033.3, AL358933.1, AL359636.1, AL359711.2, AL442128.2, AL450344.3, AL451085.1, AL512625.2, AL627171.1, AL627230.4, AL691403.2, AL732314.6, AL928654.2, ALAD, ALG2, ALKBH3-AS1, ALKBH5, ALKBH6, AMACR, AMD1, AMH, AMPD3, AMPH, ANAPC13,
ANAPC16, ANKH, ANKLE2, ANKRD10, ANKRD13B, ANKRD27, ANKRD28, ANKRD29, ANKRD36, ANKRD36B, ANKS1A, ANO8, ANP32A, ANP32E, AOPEP, AP000936.1, AP001062.2, AP001107.3, AP001107.5, AP001160.2, AP001269.4, AP001412.1, AP001437.1, AP001453.1, AP005137.2,
AP1G1, AP1G2, AP2S1, AP3B1, AP3D1, AP3M2, AP4M1, APC2, APCDD1, APEH, APH1A, APLF, APOLD1, APOM, APP, APPL2, APRT, APTR, ARB2A, AREG, ARF1, ARF5, ARFGEF2, ARHGAP10, ARHGAP21,
ARHGAP22, ARHGAP24, ARHGAP26, ARHGAP28, ARHGEF1, ARHGEF10, ARHGEF12, ARHGEF18, ARHGEF3, ARID1A, ARID2, ARID4A, ARID4B, ARIH1, ARL16, ARL3, ARL8A, ARMC6, ARMC8, ARMCX3, ARMH4, ARNT, ARPC4, ARPC4-TTLL3, ARPC5L,
ARRB1, ARRB2, ARRDC3, ARVCF, ASB7, ASCC1, ASF1B, ASNS, ASPHD2, ASPSCR1, ASXL1, ASXL3, ATAD3A, ATAD3B, ATE1, ATF5, ATG14, ATG3, ATG4D, ATG7, ATL2, ATOSB, ATP11B, ATP1A1, ATP1A1-AS1,
ATP1B2, ATP1B3, ATP2A2, ATP2B1, ATP2B2, ATP5F1E, ATP5PF, ATP6V1E1, ATP6V1G1, ATP8B1-AS1, ATP8B2, ATP9B, ATXN1L, ATXN2L, ATXN7L3, AURKAIP1, AXIN1, AZIN1, AZIN2, B3GNT2, B3GNT3, B4GALT1, B4GALT5, B4GALT6, B9D1,
BACE2, BAG3, BAG4, BAG6, BAIAP2L1, BAIAP3, BAMBI, BAZ2A, BBX, BCAN-AS2, BCAS3, BCCIP, BCDIN3D-AS1, BCKDK, BCL2L1, BCL2L13, BCL2L2, BCL2L2-PABPN1, BCL3, BCL6B, BCS1L, BDNF, BEGAIN, BEND3, BEND4,
BEX1, BEX3, BICDL1, BICRA, BICRA-AS2, BIK, BLCAP, BLOC1S1, BLOC1S2, BLTP2, BMI1, BMP1, BMP2K, BMP4, BMPR1A, BOD1, BORCS8, BPHL, BPTF, BRD1, BRD10, BRF1, BRME1, BRSK1, BUB1B,
C10orf67, C11orf91, C11orf96, C12orf75, C14orf93, C17orf58, C17orf75, C19orf38, C19orf44, C1GALT1C1, C1orf159, C1orf174, C1orf21, C1orf21-DT, C1orf220, C1orf35, C2CD5, C2orf15, C6orf89, C8orf34, CABIN1, CABLES2, CABP1, CABP1-DT, CACFD1,
CACNB3, CACNB4, CALM1, CALR3, CAMK2N1, CAMKK1, CAPN1, CAPN1-AS1, CAPN7, CAPNS1, CAPRIN2, CAPS2, CARHSP1, CARHSP1-DT, CARM1, CARS2, CASC3, CASC9, CASP2, CASP9, CAST, CBR3-AS1, CBX2, CBX4, CBY1,
CC2D1A, CCBE1, CCDC146, CCDC148, CCDC169, CCDC169-SOHLH2, CCDC33, CCDC71, CCDC77, CCDC85A, CCDC86, CCDC88A, CCDC92B, CCDC97, CCN1, CCND1, CCND3, CCNE1, CCNF, CCNG2, CCNI, CD164, CD63, CD81, CD81-AS1,
CDADC1, CDC14B, CDC25C, CDC26, CDC42, CDC42BPA, CDC42EP4, CDC42SE1, CDC73, CDH2, CDH4-AS2, CDKN1B, CDKN2A, CDKN2C, CDKN3, CEBPA, CENPO, CENPP, CENPT, CEP131, CEP170, CEP63, CEP76, CEP83, CEP83-DT,
CEP95, CEPT1, CERT1, CFAP206, CFAP210, CFAP410, CFAP54, CFAP74, CFLAR, CGRRF1, CHCHD10, CHCT1, CHD8, CHEK1, CHFR, CHGB, CHKA, CHLSN, CHMP7, CHRFAM7A, CHSY3, CIB2, CIC, CIMAP1B, CIMAP3,
CIP2A, CIRBP, CISD1, CKB, CKS1B, CKS2, CLDN6, CLIC4, CLPB, CLPP, CLSTN1, CLSTN2, CLSTN3, CLTA, CLTC, CNIH3, CNNM2, CNOT6L, CNR1, CNTROB, COA1, COG4, COL13A1, COL1A1, COL4A3,
COL4A4, COL6A2, COL6A4P1, COLGALT2, COPA, COPS7A, COQ10A, COQ7, COQ7-DT, COX6B2, CPEB4, CPNE7, CRAT, CRCP, CREB1, CREBRF, CRELD1, CRLF1, CROCCP2, CSAD, CSE1L-DT, CSMD2, CSNK1E, CTC1, CTCF,
CTDP1, CTNNA1, CTNNB1, CTSA, CUEDC1, CUEDC2, CUL1, CUL4B, CUTA, CUX1, CYB561A3, CYP2E1, CYP46A1, CYP4V2, CYSRT1, DAB1, DACH1, DAD1, DAO, DAXX, DAZAP1, DBP, DCAF13, DCLK1, DCLRE1A,
DCP1A, DCTN4, DCTN5, DDAH2, DDHD1, DDX10, DDX11, DDX11-AS1, DDX20, DDX23, DDX31, DDX3X, DDX5, DDX51, DDX54, DDX59, DDX6, DENND4A, DERL2, DGKA, DGKH, DGLUCY, DHCR24, DHRS4-AS1, DHX35,
DHX36, DICER1, DICER1-AS1, DIPK1A, DIRAS1, DISC1, DLG1, DLG1-AS1, DLGAP5, DLK2, DLST, DLX4, DLX6, DMPK, DNAAF10, DNAAF4, DNAAF4-CCPG1, DNAAF5, DNAH14, DNAH7, DNAJB1, DNAJB12, DNAJB4, DNAJC14, DNAJC18,
DNAJC27, DNAJC27-AS1, DNAJC30, DNAJC7, DNM1, DNM1L, DNMBP, DNMT3A, DOP1B, DOT1L, DPCD, DPM3, DPP3, DPY19L1, DPY19L2, DPY19L2P1, DPY19L2P2, DPY19L4, DPYSL2, DRAM1, DRAM2, DRG2, DSE, DST, DTD1,
DTX3, DUS1L, DUSP22, DUSP6, DXO, DYNC2I1, DYNC2I2, DYNLL2, DYRK1A, DYRK3, DYRK3-AS1, DZIP3, E2F6, ECH1, ECHDC1, ECI2, ECI2-DT, EDIL3, EDIL3-DT, EFCAB5, EFHD2, EGR2, EI24, EIF2A, EIF2B1,
EIF2B2, EIF3D, EIF4H, EIF5, ELF1, ELF2, ELK4, EME1, EML2, EMX2, EMX2OS, ENAH, ENC1, ENKUR, ENO1, ENO1-AS1, ENO3, ENPP1, ENPP3, ENSG00000064489, ENSG00000111850, ENSG00000115239, ENSG00000120709, ENSG00000124593, ENSG00000141858,
ENSG00000151327, ENSG00000154874, ENSG00000159216, ENSG00000169093, ENSG00000170919, ENSG00000177822, ENSG00000181222, ENSG00000182621, ENSG00000186301, ENSG00000197536, ENSG00000197912, ENSG00000203706, ENSG00000204709, ENSG00000205794, ENSG00000206828, ENSG00000213888, ENSG00000214347, ENSG00000214439, ENSG00000215067, ENSG00000215154, ENSG00000215790, ENSG00000215878, ENSG00000223473, ENSG00000223635, ENSG00000223725,
ENSG00000224086, ENSG00000224311, ENSG00000224321, ENSG00000224441, ENSG00000224647, ENSG00000225173, ENSG00000225446, ENSG00000225727, ENSG00000225760, ENSG00000226200, ENSG00000226419, ENSG00000226747, ENSG00000226864, ENSG00000227141, ENSG00000228144, ENSG00000228274, ENSG00000228327, ENSG00000228506, ENSG00000229539, ENSG00000229582, ENSG00000229931, ENSG00000230124, ENSG00000230415, ENSG00000230641, ENSG00000230955,
ENSG00000231584, ENSG00000231764, ENSG00000231840, ENSG00000233203, ENSG00000233547, ENSG00000233797, ENSG00000233825, ENSG00000234494, ENSG00000234685, ENSG00000234775, ENSG00000235042, ENSG00000235790, ENSG00000235944, ENSG00000236200, ENSG00000236269, ENSG00000236514, ENSG00000236519, ENSG00000236617, ENSG00000237054, ENSG00000237380, ENSG00000240050, ENSG00000244036, ENSG00000244627, ENSG00000245322, ENSG00000247324,
ENSG00000248101, ENSG00000249572, ENSG00000249738, ENSG00000250654, ENSG00000252139, ENSG00000253320, ENSG00000253477, ENSG00000253553, ENSG00000254483, ENSG00000254678, ENSG00000254732, ENSG00000254762, ENSG00000254929, ENSG00000255045, ENSG00000255145, ENSG00000255236, ENSG00000255517, ENSG00000256742, ENSG00000256825, ENSG00000257129, ENSG00000257155, ENSG00000258311, ENSG00000258325, ENSG00000258457, ENSG00000258777,
ENSG00000258957, ENSG00000259066, ENSG00000259132, ENSG00000259319, ENSG00000259424, ENSG00000259827, ENSG00000260093, ENSG00000260404, ENSG00000260498, ENSG00000260657, ENSG00000260729, ENSG00000260778, ENSG00000261067, ENSG00000261147, ENSG00000261202, ENSG00000261423, ENSG00000261431, ENSG00000261459, ENSG00000261514, ENSG00000261595, ENSG00000261717, ENSG00000262879, ENSG00000263620, ENSG00000264070, ENSG00000264668,
ENSG00000264920, ENSG00000265916, ENSG00000266202, ENSG00000266929, ENSG00000267001, ENSG00000267047, ENSG00000267322, ENSG00000267422, ENSG00000267532, ENSG00000267778, ENSG00000267852, ENSG00000267858, ENSG00000268790, ENSG00000269859, ENSG00000270299, ENSG00000270604, ENSG00000270607, ENSG00000271109, ENSG00000271200, ENSG00000271849, ENSG00000271888, ENSG00000272057, ENSG00000272145, ENSG00000272192, ENSG00000272277,
ENSG00000272645, ENSG00000272752, ENSG00000273154, ENSG00000273179, ENSG00000273189, ENSG00000273432, ENSG00000274605, ENSG00000275468, ENSG00000277830, ENSG00000279422, ENSG00000279481, ENSG00000279601, ENSG00000279988, ENSG00000280161, ENSG00000280233, ENSG00000281348, EP300, EPB41L3, EPC1-AS1, EPHB4, EPM2A, EPN1, EPOR, ERBB3, ERCC1,
ERCC6L2, ERCC6L2-AS1, ERF, ERICH1, ERO1A, ERO1B, ESR2, ESRRA, ETF1, ETV4, EXD2, EXD3, EXOC1, EXOC2, EXOC3, EXOC7, EXOSC3, EXOSC6, EXOSC7, EXTL3-AS1, EZR, FAAP20, FAHD2A, FAM110C, FAM131B,
FAM149A, FAM151B-DT, FAM168A, FAM174C, FAM184A, FAM20A, FAM20B, FAM21EP, FAM222B, FAM227A, FAM241B, FANCI, FASTKD3, FBN2, FBXL14, FBXL20, FBXL5, FBXO31, FBXO32, FBXO34, FBXO34-AS1, FBXO36, FBXO48, FBXW7, FCHSD2,
FCSK, FEM1B, FER, FERMT2, FGD6, FGF13, FGF14-AS2, FGF2, FGFR1, FHL1P1, FIZ1, FKBP10, FKBP2, FKBP8, FLJ38576, FLNA, FLT3LG, FLT4, FNDC3A, FNTA, FOXD3, FOXD3-AS1, FOXN2, FOXN3-AS1, FOXRED1,
FREM2, FRMD5, FRMD6, FSIP2, FTCD, FUBP1, FUNDC1, FXR1, FZD2, FZD3, FZR1, GABARAPL1, GABARAPL2, GABPA, GADD45B, GALNT13, GALNT14, GALNT8, GAPDH, GARNL3, GAS1, GAS2L3, GAS5, GATA6, GATA6-AS1,
GATAD1, GATAD2B, GBA1, GCAT, GCH1, GCLC, GDAP1, GDF5, GDI1, GEMIN8, GET4, GFI1B, GGN, GGPS1, GGTA1, GINS1, GINS3, GIPC1, GIPC2, GK5, GLB1, GLB1L3, GLI3, GLRX3, GLUD1,
GNA13, GNAL, GNAO1, GNAO1-DT, GNAQ, GNAS, GNB2, GNE, GNG7, GOLM2, GOSR1, GPC4, GPR199P, GPR85, GPRIN1, GPSM2, GRM1, GRN, GSR, GTF2F1, GTF2H3, GTF2H4, GTF2I, GTF2IP4, GTF2IRD1,
GTF2IRD1P1, GTF3C2, GTF3C2-AS2, GTPBP1, GTPBP2, GTPBP3, GTSE1, GTSE1-DT, GUCD1, GVQW3, H1-2, HACD3, HAGLR, HAPLN1, HAR1B, HAS2, HAUS3, HAUS4, HAUS5, HAUS5-DT, HAUS8, HBP1, HCG18, HDAC5, HDDC2,
HDGFL3, HDHD3, HDHD5, HDHD5-AS1, HEBP2, HECA, HECTD1, HECTD2, HECTD4, HELQ, HELZ, HERC1, HERC6, HERPUD1, HES4, HEXA, HEXA-AS1, HEY2, HEY2-AS1, HGS, HIC1, HINT3, HIVEP2, HIVEP3, HLCS,
HMG20B, HMGA1, HMGB1, HMGN1, HMGN4, HNRNPF, HNRNPR, HNRNPUL1, HOMER1, HOOK1, HOXA10, HOXA10-AS, HOXA4, HOXB7, HOXB9, HOXC-AS1, HOXC5, HOXC9, HOXD1, HOXD3, HOXD8, HSD11B1L, HSD17B14, HSF2BP, HSP90AA1,
HSP90B1, HTR5A, HUS1, HYOU1, ID4, IER2, IFNAR1, IFRD1, IFT25, IFT57, IFT70B, IFT88, IGBP1, IGF2BP1, IL11, IL12A, IL12B, IL23A, IL4I1, IL5, IL5RA, IMP4, IMPACT, ING2, ING2-DT,
ING4, ING5, INHA, INHBE, INKA1, INKA2, INO80, INPP5K, INPPL1, INSIG2, INTS14, INTS2, INTS4, INTS6, INTS6-AS1, IPMK, IPO5, IPO8, IQANK1, IQGAP2, IRF2BP2, IRS2, IRX5, ISCA1, ISG15,
ISG20L2, ISL2, ISLR2, IST1, ITFG2, ITGA7, ITPK1, ITPR2, JADE2, JAGN1, JARID2, JARID2-AS1, JDP2, JMJD6, JOSD1, JOSD2, JSRP1, KAT2B, KATNAL1, KBTBD4, KCNA6, KCNA6-AS1, KCNAB2, KCNC4, KCNIP2,
KCNJ5, KCNK1, KCTD15, KDM1A, KDM2B, KDM3A, KDM5A, KDM6A, KDM6B, KGD4, KHNYN, KIAA0232, KIAA1143, KIAA1671, KIF14, KIF15, KIF1B, KIF20B, KIF3C, KLC1, KLC2, KLF16, KLHDC10, KLHDC3, KLHDC4,
KLHL17, KLHL20, KLHL22, KLHL24, KLK10, KMT2B, KMT2D, KMT5B, KPNA4, KPNA5, KRABD3, KRAS, KREMEN2, KRT8, KRT80, L3MBTL4, LACTB, LACTB2-AS1, LAMC1, LAMP1, LAMTOR5, LAMTOR5-AS1, LARGE1-AS1, LARP1, LASP1,
LBX1-AS1, LCLAT1, LCN15, LCORL, LDAH, LDLRAD4, LEF1, LEF1-AS1, LEPR, LGI4, LHPP, LIF, LIG4, LIN9, LINC00620, LINC00869, LINC00933, LINC01003, LINC01089, LINC01134, LINC01145, LINC01409, LINC01600, LINC01664, LINC01750,
LINC01778, LINC02210, LINC02210-CRHR1, LINC02572, LINC02724, LINC02739, LINC02846, LINC03011, LINC03100, LINC03146, LINC03234, LINS1, LLGL2, LMF2, LMNA, LMNB1, LMNB1-DT, LMNB2, LMO4, LMTK3, LMX1B, LMX1B-DT, LNPEP, LOC100506235, LOC100996437,
LOC101929269, LOC105370103, LOC105370792, LOC105372253, LOC105372480, LOC105372725, LOC107986277, LOC124900217, LOC124900275, LOC124903031, LOC124903629, LOC124903852, LOC124904890, LOC124909376, LOC127814295, LOC730668, LONRF1, LPCAT3, LPCAT4, LPGAT1, LPGAT1-AS1, LPIN2, LRFN2, LRFN3, LRFN4,
LRP1, LRP11, LRP6, LRRC23, LRRC27, LRRC41, LRRC46, LRRC49, LRRC75B, LRRC8C-DT, LRRFIP1, LRWD1, LSM1, LTBP4, LYPLA2, LYRM9, LYSET, LYSMD3, LZTS2, LZTS3, MACO1, MAD2L1BP, MAEL, MAF1, MAFB,
MAGED2, MAGI1, MAGI2, MAGI2-AS3, MAGIX, MAGOHB, MAML3, MAN1A1, MAN2A1, MAN2A2, MAP1LC3B, MAP3K10, MAP3K5, MAP3K8, MAP7D1, MAPK1, MAPK7, MAPRE2, MARCHF10, MARCHF4, MARCHF7, MARCHF9, MASTL, MBD3, MBOAT2,
MBOAT7, MCF2L, MCFD2, MCM3AP, MCM7, MCM9, MCOLN3, MCPH1, MCRS1, MCTP1, MDC1, MECR, MED12L, MED14, MED23, MEF2A, MEGF10, MEIS3, MEN1, METTL21A, METTL23, METTL25B, MEX3A, MFGE8, MFSD11,
MFSD12, MGAT1, MGAT5, MIA3, MIB1, MIB2, MICAL1, MICOS13, MIDN, MIEN1, MILIP, MIR124-1HG, MIR1470, MIR22HG, MIR3190, MIR3659HG, MIR4323, MIR4453HG, MIR4522, MIR4664, MIR4710, MIR4757, MIR4999, MIR548AL, MIR6790,
MIR6821, MIR762, MIRLET7IHG, MIS12, MISO1, MKLN1-AS, MKNK2, MLF2, MLLT1, MLLT6, MMAB, MMP11, MMP16, MN1, MNT, MON2, MORF4L1, MPPE1, MPPED2, MPST, MRM2, MRPL1, MRPL10, MRPL27, MRPL28,
MRPL33, MRPL36, MRPL38, MRPL41, MRPL48, MRPL51, MRPL54, MRPL9, MRPS12, MRPS18C, MRPS27, MRPS28, MSH6, MSRB3, MT1X, MTARC1, MTF1, MTMR1, MTMR14, MTRR, MTTP, MTX1, MUS81, MVK, MXD3,
MYCL, MYL12-AS1, MYL12B, MYL6, MYL6B, MYL6B-AS1, MYNN, MYO1C, MYO3A, MYO5C, MYO7A, MYO9B, N4BP2, NAA16, NAB2, NABP2, NAF1, NAGA, NAGK, NAGLU, NAIF1, NAMPT, NAMPT-AS1, NAPA, NAV2,
NAXE, NBPF1, NBPF14, NBPF19, NBPF9, NCAM1, NCAM1-AS2, NCAPD2, NCAPH, NCAPH2, NCKAP5L, NCLN, NCSTN, NDEL1, NDRG4, NDST3, NDUFB2, NDUFS3, NDUFS7, NDUFV1, NDUFV1-DT, NDUFV3, NEAT1, NEBL, NEDD1,
NEDD4L, NEIL2, NELL2, NEMP1, NES, NEUID, NEURL2, NEURL4, NFE2L1, NFE2L1-DT, NFIA, NFIB, NFKB2, NFKBIA, NFKBIB, NFYA, NFYC, NIN, NIPA1, NKILA, NKRF, NKX2-2, NKX3-1, NKX6-1, NLGN1,
NME2, NME6, NOC4L, NOG, NOL4L, NOL8, NOP16, NOP56, NORAD, NOTCH2, NOTCH2NLA, NOVA1, NPAS3, NPC1, NPHP4, NPPB, NR2F1-AS1, NR2F6, NR3C1, NR4A1, NR6A1, NRBP1, NRP1, NRSN2, NRXN2,
NSD3, NSL1, NSMCE2, NSUN6, NT5C, NTMT1, NTNG2, NUBPL, NUCB2, NUCKS1, NUDT1, NUDT18, NUDT22, NUDT3, NUDT9, NUF2, NUP133, NUP155, NUP62, NUP98, NUTF2, NXNL2, NXT1, OARD1, OAZ1,
OAZ3, OBSL1, OCIAD2, ODR4, OGDH, OGDHL, OLFML2B, ORAI2, OSBPL5, OSBPL8, OTUB2, OTUD3, OTUD4, OTULIN, OTULIN-DT, OTULINL, P3H3, P3H4, P4HTM, PABPN1, PACC1, PACSIN3, PAFAH1B2, PAFAH2, PAK2,
PALB2, PALM3, PAN2, PANK2, PAQR9, PAQR9-AS1, PARD6A, PARP2, PATZ1, PAWR, PAWRP1, PBX2, PBX3, PBX4, PCCA, PCED1A, PCGF1, PCMTD2, PCOLCE, PCOLCE-AS1, PCSK2, PCSK5, PDE4DIPP6, PDE7A, PDE8A,
PDLIM7, PDPR2P, PDXDC1, PDXK, PEF1, PELI3, PEX19, PEX6, PFDN4, PFKFB3, PFKL, PFKP, PFN1, PGAP2, PGBD2, PGCKA1, PGM2L1, PGRMC1, PHF1, PHF20, PHF21A, PHF3, PHIP, PHOSPHO2, PIAS1,
PIGC, PIGN, PIGP, PIK3C2A, PIK3CA, PIK3CA-DT, PIK3CD, PIK3R1, PIK3R2, PIK3R3, PIM1, PIN4, PITPNA-AS1, PITPNC1, PJA2, PKDCC, PKM, PKP4, PLA2G6, PLAAT1, PLCB4, PLCXD1, PLEC, PLEKHG2, PLEKHH1,
PLEKHH2, PLK3, PLPBP, PLPP1, PM20D2, PMAIP1, PMEPA1, PNO1, PNPLA3, PNPLA7, PNRC2, PODNL1, POFUT4, POLDIP2, POLH, POLK, POLN, POLR1C, POLR1G, POLR2D, POLR2H, POLR2J3-UPK3BL2, POLR2J4, POP4, PORCN,
PORCN-DT, POU2F2, POU3F1, PPARG, PPIA, PPM1B, PPM1H, PPM1K, PPM1K-DT, PPM1N, PPP1R11, PPP1R12C, PPP1R13L, PPP1R16A, PPP1R18, PPP1R35, PPP1R3B, PPP1R3E, PPP1R9A, PPP2R1A, PPP2R3B, PPP2R5A, PPP2R5B, PPP3CB-AS1, PPP3R1,
PPP4R2, PPP4R3A, PPP6C, PPP6R3, PRDM5, PRDX1, PRELID1, PRICKLE1, PRICKLE3, PRKAA2, PRKAR1A, PRKD1, PRMT5, PRMT5-DT, PRMT7, PRPF4, PRPF40B, PRPH, PRPSAP1, PRR7, PRRT3, PSD3, PSMA3, PSMA3-AS1, PSMB3,
PSMC3, PSMD11, PSMD12, PSMD3, PSME4, PSMG1, PSMG2, PSMG3, PSMG3-AS1, PSMG4, PTCH1, PTGES2, PTGES2-DT, PTGES3, PTGES3L, PTGES3L-AARSD1, PTK2, PTK6, PTMS, PTOV1, PTP4A2, PTPA, PTPN4, PTPRF, PTPRJ,
PTPRS, PTRHD1, PUSL1, PWWP3A, PYCR2, RAB11A, RAB11B, RAB11FIP5, RAB22A, RAB26, RAB27A, RAB30, RAB30-DT, RAB34, RAB3A, RAB3C, RABGEF1, RABGGTA, RABL6, RACGAP1, RAD50, RAD52, RAI1, RALGDS, RAP1GAP2,
RAPGEF3, RARA, RASAL1, RASL10B, RASSF4, RB1, RB1-DT, RBBP7, RBM15, RBM4, RBM42, RBMS2, RBPMS, RBPMS-AS1, RCAN3, RCBTB2, RCC1, RCL1, RCOR1, RCOR2, RCOR3, RDH10-AS1, REL, REL-DT, RELCH,
RELT, RERE, RFC2, RFX1, RFX7, RFXANK, RGS20, RGS5, RGS9, RHCE, RHEB, RHOC, RHOF, RHOG, RIBC1, RIC8B, RILPL1, RIMS1, RIMS2, RLIG1, RMC1, RMND5B, RN7SL1, RN7SL2, RNASEK,
RNASEK-C17orf49, RND2, RNF150, RNF215, RNF217, RNF220, RNF38, RNF41, RNF43, RNF44, RNF5, RNPS1, RNU6-1, RNVU1-27, RNVU1-3, ROBO3, RPL10A, RPL13P5, RPL23AP5, RPL35, RPL36, RPL38, RPS11, RPS15, RPS15A,
RPS21, RPS21-DT, RPS26, RPS27L, RPS29, RPS6KA5, RPS6KC1, RRAGD, RRAS, RSBN1L, RSF1, RSRP1, RTEL1, RTKN, RTN2, RTN4, RUNDC1, RUNX3, RUVBL1, SALL2, SAMD4B, SARS2, SAT1, SAT1-DT, SATB1,
SATB2, SBNO2, SCAND3, SCAND3-AS1, SCARNA17, SCML1, SCN1B, SCRN2, SCRT2, SDC1, SEC14L1, SEC1P, SEC61B, SEC62, SECISBP2L, SEH1L, SELENOH, SEMA6A, SENP2, SEPTIN6, SEPTIN7P13, SEPTIN9, SERAC1, SERF2, SERP1,
SERPINE1, SERTAD3, SET, SETBP1, SETD5, SF3B3, SFSWAP, SFT2D1, SGK3, SGMS1, SH2B1, SH2B3, SH3KBP1, SHARPIN, SHKBP1, SHMT1, SIK3, SIRAL2, SIRT2, SIX5, SLC11A2, SLC12A2, SLC12A2-DT, SLC12A9, SLC12A9-AS1,
SLC16A1, SLC17A5, SLC19A2, SLC22A5, SLC23A2, SLC24A1, SLC25A16, SLC25A32, SLC25A37, SLC25A51, SLC25A6, SLC27A4, SLC29A1, SLC30A3, SLC33A2, SLC35A5, SLC35B2, SLC35B4, SLC35D1, SLC35F1, SLC35F2, SLC35G1, SLC37A4, SLC38A2, SLC39A3,
SLC41A2, SLC48A1, SLC7A1, SLC7A6, SLC7A6OS, SLC9A5, SLCO5A1, SLCO5A1-AS1, SLF2, SLK, SMAD2, SMAP2, SMARCAD1, SMARCAD1-DT, SMARCAL1, SMARCC2, SMARCD1, SMARCD2, SMARCD3, SMC1A, SMG7, SMG7-AS1, SMIM13, SMIM26, SMIM7,
SMO, SMPD1, SMUG1, SNAI1, SNAP25, SND1, SNHG11, SNHG15, SNHG5, SNHG7, SNRPC, SNRPD3, SNX10-AS1, SNX11, SNX21, SNX24, SNX3, SOCS2, SOCS5, SOD2, SOX18, SOX21-AS1, SP2, SP3, SPAG4,
SPAG9, SPEG, SPESP1, SPINK9, SPNS1, SPPL2A, SPPL3, SPRED2, SPRED3, SPRYD3, SPTAN1, SPTBN5, SQSTM1, SRD5A3, SRF, SRGAP1, SRPRA, SRRT, SRSF2, SSBP3, SSH1, ST3GAL2, ST3GAL3, ST8SIA1, STAG1,
STAG1-DT, STAG3L5P, STARD4, STAT6, STK10, STK11, STK32C, STMN3, STOX2, STX10, STX16, STX16-NPEPL1, STX18, STX18-AS1, STX4, STYX, SUDS3, SUGP2, SUGT1P4-STRA6LP, SUGT1P4-STRA6LP-CCDC180, SURF4, SURF6, SUSD4, SVOPL, SWT1,
SYCE3, SYDE2, SYN1, SYN2, SYNCRIP, SYNGAP1, SYNGR4, SYNJ1, SYT17, SYT3, SYVN1, TAB1, TAB2, TACC3, TADA3, TAF3, TAF5L, TAF6L, TAF8, TAFA2, TAFAZZIN, TAMM41, TARS1, TASOR, TATDN3,
TAX1BP1-AS1, TBC1D16, TBC1D22A, TBC1D4, TBC1D5, TBL1XR1, TBPL1, TCF3, TCF4, TCF7L1, TCF7L2, TCOF1, TCP11L2, TCTN3, TDG, TDRKH, TDRKH-AS1, TDRP, TECPR2, TECR, TEDC1, TENM3, TENT2, TENT5C-DT, TEX10,
TEX9, TFAP2A, TFCP2, TFE3, TFR2, TFRC, TGFBR3L, TGIF1, THAP10, THAP12, THAP2, THAP3, THAP7, THAP7-AS1, THAP8, THBS3, THNSL1, THSD4, THUMPD3-AS1, TLCD4, TLE2, TLE3, TLE5, TLK1, TM2D2,
TMBIM4, TMCO1, TMED1, TMED10, TMED7, TMED7-TICAM2, TMEM101, TMEM120B, TMEM121B, TMEM123, TMEM123-DT, TMEM129, TMEM138, TMEM143, TMEM170A, TMEM198B, TMEM200B, TMEM200C, TMEM248, TMEM255A, TMEM263, TMEM263-DT, TMEM268, TMEM35B, TMEM37,
TMEM38A, TMEM65, TMEM97, TMLHE, TMPO-AS1, TMPPE, TMTC1, TNFRSF10B, TNFRSF1A, TNIP1, TNNC2, TNNT1, TNPO2, TNRC18, TNRC6A, TNRC6B, TNRC6C, TNS1, TOLLIP, TOMM22, TOMM40L, TOP3B, TOR1A, TOR1AIP1, TPBG,
TPM1, TPR, TPRKB, TPRN, TPT1, TRAF4, TRAM1, TRAM2-AS1, TRAPPC1, TRAPPC3, TRCR1, TRDMT1, TRIB1, TRIB2, TRIM24, TRIM26, TRIM39, TRIP12, TRIT1, TRMT1, TRMT10A, TRMT1L, TRNT1, TRPT1, TRUB1,
TSC1, TSC22D1, TSEN34, TSGA10, TSHZ2, TSHZ3, TSKU, TSKU-AS1, TSLIG3C, TST, TTC3, TTC7A, TTI2, TTLL12, TTLL13, TUBB, TUBB4B, TUFM, TULP4, TUT4, TXLNB, TXN, TXNDC15, TXNDC5, TYK2,
U2SURP, UBALD1, UBE2G2, UBE2H, UBE2J2, UBE2M, UBE2Q2, UBE2Q2P1, UBE2S, UBE2T, UBE2V1, UBL3, UBN2, UBTD1, UBTD2, UCKL1, UFL1, UGGT1, UIMC1, ULK1, UNC45A, UNC5A, UNC5B-AS1, UNC80, UQCC6,
UQCRH, URGCP, UROS, USP11, USP12, USP15, USP22, USP30, USP32, USP48, USP54, USP9X, USPL1, UTP4, VAMP2, VAMP7, VANGL2, VAPA, VARS2, VEGFA, VEGFB, VEZT, VIM, VIRMA, VIRMA-DT,
VMA12, VMA22, VPS16, VPS26C, VPS35L, VPS37B, VPS53, VRK3, VWA7, WASHC2A, WASHC2C, WASHC2FP, WASHC5, WBP1, WBP2, WBP4, WDR11, WDR11-DT, WDR20, WDR26, WDR4, WDR5, WDR59, WDR62, WDR81,
WDR82, WDTC1, WHR1, WNT5A, WSB1, WSB2, XKR6, XKR8, XRCC1, XTBD1, YBEY, YIPF7, YME1L1, YPEL3, YPEL3-DT, YPEL5, YTHDF1, YWHAE, YWHAG, YWHAZ, Y_RNA, Z82244.2, Z95114.4, Z99572.1, ZBED11,
ZBED3, ZBED3-AS1, ZBED8L, ZBTB1, ZBTB12, ZBTB17, ZBTB20, ZBTB25, ZBTB37, ZBTB4, ZBTB7A, ZBTB7B, ZBTB7C, ZC2HC1C, ZC3H10, ZC3HC1, ZCCHC2, ZCCHC24, ZDHHC4, ZDHHC7, ZFAND2A, ZFAND2A-DT, ZFAS1, ZFC3H1, ZFP36,
ZFP36L1, ZFP62, ZFP69, ZHX3, ZIC2, ZKSCAN2, ZKSCAN5, ZMIZ1, ZMIZ1-AS1, ZMYM2, ZNF10, ZNF140, ZNF142, ZNF180, ZNF217, ZNF227, ZNF23, ZNF248, ZNF274, ZNF280B, ZNF341, ZNF346, ZNF354A, ZNF367, ZNF391,
ZNF449, ZNF45, ZNF473, ZNF490, ZNF516, ZNF517, ZNF518A, ZNF524, ZNF527, ZNF529, ZNF529-AS1, ZNF540, ZNF554, ZNF57, ZNF571, ZNF573, ZNF581, ZNF582, ZNF582-DT, ZNF594, ZNF594-DT, ZNF605, ZNF623, ZNF628, ZNF629,
ZNF644, ZNF649-AS1, ZNF668, ZNF674, ZNF674-AS1, ZNF688, ZNF697, ZNF711, ZNF740, ZNF747, ZNF747-DT, ZNF75D, ZNF770, ZNF774, ZNF786, ZNF787, ZNF791, ZNF792, ZNF81, ZNF821, ZNF827, ZNF829, ZNRF1, ZNRF2, ZPR1,
ZSCAN12, ZSCAN16-AS1, ZSCAN18, ZSCAN2, ZSCAN25, ZSCAN31, ZSWIM4

Factor: ZBTB10 (zinc finger and BTB domain containing 10)
